Xq21 microdeletion syndrome
Homo sapiens, Orphanet rare diseases and associated genes

An X-linked retinal dystrophy characterized by choroideremia, causing in affected males progressive nyctalopia and eventual central blindness. Obesity, moderate intellectual disability and congenital mixed (sensorineural and conductive) deafness are also observed. Female carriers show typical retinal changes indicative of the choroideremia carrier state.

Identifier: ORPHA:1435
Parent terms: is a Syndromic obesity; is a Rare syndromic genetic deafness; is a Rare disorder with progressive predominantly chorioretinal disorder as a major feature

Associated genes (1):
- POU3F4 (POU class 3 homeobox 4): disease-causing germline mutation(s), PMID:17935254
